asparagine synthase (glutamine-hydrolyzing) activity
Drosophila melanogaster, Gene Ontology annotations

Catalysis of the reaction: ATP + L-aspartate + L-glutamine = AMP + diphosphate + L-asparagine + L-glutamate.

Identifier: GO:0004066
Parent terms: is a carbon-nitrogen ligase activity, with glutamine as amido-N-donor
Aspect: molecular function
Evidence codes: IBA biological aspect of ancestor; IEA electronic annotation; ISS sequence or structural similarity

Genes annotated directly (1):
- AsnS (Asparagine synthetase): enables, IEA; ISS; IBA
